PMC5206770 F10
Homo sapiens, Enrichr library PFOCR Pathways 2023

Study: PMC5206770
Set type: genes read from a pathway figure of a published paper
Resource: https://pfocr.wikipathways.org/

Genes (9):
HIF1A, RICTOR, PTEN, MTOR, PDK2, RHEB, PDK1, TSC2, TSC1
